Organism: Homo sapiens
Source: GenCC gene-disease validity submissions

Genes (1):
- HBB (hemoglobin subunit beta): strong (autosomal dominant, PanelApp Australia) PMID:20301599 PMID:29700171

Disease: hereditary persistence of fetal hemoglobin
Identifier: MONDO:0020989
